regulation of epithelial cell differentiation involved in kidney development
Homo sapiens, Gene Ontology annotations

Any process that modulates the frequency, rate or extent of epithelial cell differentiation involved in kidney development.

Identifier: GO:2000696
Parent terms: is a regulation of epithelial cell differentiation
Regulates: regulates epithelial cell differentiation involved in kidney development
Child terms with annotated genes: regulation of mesenchymal to epithelial transition involved in metanephros morphogenesis (5); regulation of nephron tubule epithelial cell differentiation (9); negative regulation of epithelial cell differentiation involved in kidney development (3)
Aspect: biological process
Evidence codes: IDA direct assay

Genes annotated directly (1):
- PRKX (protein kinase cAMP-dependent X-linked catalytic subunit): involved in, IDA PMID:17980165

Further genes annotated to more specific terms (12):
- CD24 (CD24 molecule)
- CTNNB1 (catenin beta 1)
- GATA3 (GATA binding protein 3)
- GDNF (glial cell derived neurotrophic factor)
- LHX1 (LIM homeobox 1)
- LIF (LIF interleukin 6 family cytokine)
- MMP9 (matrix metallopeptidase 9)
- OSR1 (odd-skipped related transcription factor 1)
- PAX2 (paired box 2)
- PAX8 (paired box 8)
- PROM1 (prominin 1)
- STAT1 (signal transducer and activator of transcription 1)
